Organism: Xenopus laevis
Source: Gene Ontology annotations
Aspect: molecular function
Evidence codes: IEA electronic annotation; ISS sequence or structural similarity

Genes annotated directly (3):
- ppip5k1.S (diphosphoinositol pentakisphosphate kinase 1 S homeolog): enables, IEA
- ppip5k2.L (diphosphoinositol pentakisphosphate kinase 2 L homeolog): enables, ISS; IEA
- ppip5k1.L (diphosphoinositol pentakisphosphate kinase 1 L homeolog): enables, IEA

GO term: 5-diphosphoinositol pentakisphosphate 1-kinase activity
Catalysis of the reaction: ATP + 1D-myo-inositol 5-diphosphate pentakisphosphate = ADP + 1D-myo-inositol bisdiphosphate tetrakisphosphate.
Identifier: GO:0033857
Parent terms: is a diphosphoinositol pentakisphosphate kinase activity
